Abnormal Leukocyte Physiology MP:0002442
Mus musculus, Enrichr library MGI Mammalian Phenotype Level 4 2024

Set type: genes associated with a phenotype
Resource: http://www.informatics.jax.org/

Genes (51):
Adipoq, Anxa1, B4galt1, Bmpr2, Ccr2, Ccr5, Chst2, Csf2, Cx3cr1, Cxcr2, Ets1, Flot1, Fut7, Gpr65, Gpsm3, Il13, Il18rap, Il21r, Inpp5d, Itgal, Itgb2, Jak3, Lect2, Lgals3, LILRA3,
Lilrb4a, Lsp1, Mep1a, Mgat5, Nfkbiz, Ninj1, Pecam1, Pik3cg, Plcb2, Pnp, Ppbp, Prf1, Rel, Rhbdf2, Rhog, Rnf20, Spp1, SLFN12, Smad3, Stat1, Stat6, Tax1bp1, Thbd, Trpm2, Ube2n,
Zdhhc9
